# methyl-branched fatty acid metabolic process (GO:0097089)

Organism: Homo sapiens
Source: miEAA, GO Annotations indirect mature

microRNAs (13):
- hsa-let-7b-5p
- hsa-miR-155-5p
- hsa-miR-204-5p
- hsa-miR-20a-5p
- hsa-miR-211-5p
- hsa-miR-3184-3p
- hsa-miR-4287
- hsa-miR-4469
- hsa-miR-4685-3p
- hsa-miR-6832-3p
- hsa-miR-6867-3p
- hsa-miR-7113-3p
- hsa-miR-93-3p
